# no oocytes WBPhenotype:0000291

Organism: Caenorhabditis elegans
Source: WormEnrichr library RNAi Phenotypes WormBase 2018
Set type: genes associated with a phenotype

Genes (212):
act-3, pap-1, ruvb-2, Y47G6A.9, lpin-1, rps-7, eif-3.I, Y54E10A.10, T09B9.1, ctps-1, rpl-11.2, hsp-1, Y65B4A.8, T20B12.7, rps-5, icp-1, rps-15, eif-2beta, fbf-2, clec-205, pold-2, gls-1, his-65, inx-8, tba-1,
cct-3, rps-23, cki-1, snu-66, B0511.19, smn-1, unc-45, trcs-1, gpr-2, trcs-2, fem-1, C48E7.1, F57B9.8, his-61, sys-1, rbm-22, eif-3.C, rps-8, fasn-1, rpsa-1, rpl-13, wdr-12, cyl-1, rpn-6.1, rho-1,
rpc-2, ned-8, mlt-2, his-68, pri-2, Y39G10AR.9, ran-1, orc-1, F26E4.7, vps-4, tomm-40, stn-1, vha-11, fbf-1, F30A10.9, act-2, sas-5, his-31, rps-28, toe-1, erfa-1, rps-26, knl-2, his-18, C52E4.7,
byn-1, vrk-1, rgr-1, ostb-1, rps-10, E02H1.1, rpc-1, xrn-2, tbb-1, snr-7, ify-1, rps-19, mog-5, lam-2, ben-1, E03H4.8, R13A5.7, tba-4, rpl-10a, dut-1, ubq-2, pcf-11, act-4, mre-11, Y48G8AL.7,
mppe-1, csn-6, cdk-1, npp-9, rps-9, let-92, snr-5, C52E4.12, rpl-31, grl-10, uaf-1, rpl-12, mff-2, mpk-1, mtr-4, rps-20, rps-3A, W04D2.4, mec-12, R05D3.12, mup-4, his-7, grl-17, gtf-2H1, gbf-1,
nath-10, him-1, his-47, spig-1, set-22, rbx-1, hars-1, gld-1, act-5, his-21, syf-1, fos-1, dcaf-13, cyb-3, gasr-8, zen-4, rpl-15, fem-2, pro-1, his-57, epi-1, rps-29, snr-4, nst-1, ZC434.4,
K12H4.3, T23D8.3, gon-1, rps-27A, nmy-2, his-19, nhr-61, cct-1, C47E8.11, ZK1127.5, fog-1, gcy-33, inx-14, T10B5.3, let-716, his-51, tads-1, T19A6.4, F10E9.5, txt-17, act-1, F55F8.2, rpl-11.1, lsm-5, rpl-39,
cdc-25.1, ect-2, gpr-1, eef-1A.1, ran-2, sor-1, F02E9.3, pno-1, nog-1, mig-6, nlp-48, pha-4, F10E9.4, his-33, bir-2, pop-1, met-2, tbb-2, sec-23, inx-9, F45E12.5, baf-1, C50E10.2, gpx-1, fem-3,
rpa-1, eef-1A.2, iff-1, rpl-26, hmg-4, chs-1, smc-4, rpl-17, snf-10, prp-9, mek-2, tba-2
